PD170532
Homo sapiens, Probes & Drugs

Targets (10):
- F10 (coagulation factor X): cellular pActivity 5.8
- F2 (coagulation factor II, thrombin): cellular pActivity 5.4
- KLK14 (kallikrein related peptidase 14): cellular pActivity 6.9
- KLK5 (kallikrein related peptidase 5): covalent; biochemical pActivity 8.9; cellular pActivity 8.9
- KLK7 (kallikrein related peptidase 7): cellular pActivity 4.4
- KLK8 (kallikrein related peptidase 8): cellular pActivity 7.6
- KLKB1 (kallikrein B1): cellular pActivity 8.0
- NGFG: cellular pActivity 6.4
- PLAU (plasminogen activator, urokinase): cellular pActivity 4.9
- ST14 (ST14 transmembrane serine protease matriptase): biochemical pActivity 5.7
